Transcription factor: OLIG3 (oligodendrocyte transcription factor 3)
Species: Homo sapiens
Database: ChEA3 tissue library, colon
Content: genes co-expressed with the factor in samples of this tissue

Co-expressed genes (300):
DLK1, ASCL1, GRP, SCGB1A1, CLDN6, CER1, EFNB3, SRY, SOX21, KRTAP1-3, KIF1A, ST8SIA3, C6orf118, CFC1, OR12D2, MAGEL2, KCNF1, AKAIN1, CIMIP1, SOX2, NR0B1, CAPSL, SLIT1, ADGRA1, SLC35D3,
MEX3A, SHH, CFC1B, RSPH4A, SALL4, LRRN1, CFAP90, INA, RCOR2, SALL2, PLEKHG4B, TAC1, GRIA2, NNAT, SOX1, CRABP1, IGDCC3, FLRT3, DLL3, MSI1, KIF5C, CDK5R2, VWA5B2, IGFBPL1, BSN,
SRRM4, FZD10, NEUROG1, SBK1, CCDC184, INSM1, OTP, DPYSL5, SYT4, TMEM151B, DBX2, SLC26A9, IGFBP2, NEUROD4, PIANP, SPSB4, RTL5, COL2A1, CAMKV, NCAN, CRMP1, DNALI1, DBX1, APLP1, CHRNA4,
PNMA8A, FAM181A, FOXJ1, IRX5, CACNG4, PPP1R17, ARNT2, GPC2, HRH3, MAP6, NACAD, VANGL2, CTNND2, RHBDL3, CELF3, PCDHB2, MAPK8IP1, HOXB1, PLPPR3, GDAP1L1, IRX3, ST8SIA2, TUBB2B, BEX1, MAGED4B,
PCBP4, POU3F4, CELSR2, APC2, IGFBP5, LAMP5, DPYSL4, NSG2, NKAIN4, P2RX3, STMN2, STX1A, RP11-359E7.3, XKR7, ENO2, DRD2, SV2A, LIN28B, ELAVL3, GREB1, SEPTIN3, RP11-344E13.1, FNDC5, FBLL1, NHLH1,
BTBD17, SCRT1, PHF21B, PRR36, CNTN2, ZIC3, SEZ6L, GPR37, SYT2, TAGLN3, PCDHB5, SCRT2, GNG3, ARK2C, NKAIN1, FGFBP3, MLLT11, TUBA1A, KIF3C, SEMA5B, TMEM196, DCX, SPRR2F, SNRPN, CLSTN3,
RAB6B, DNER, PCDHA7, KIF5A, SLITRK2, CFAP95, SOX3, TTYH1, CDH20, INHA, NCAM1, CFAP126, STMN4, PRSS3P2, TMEM200C, PAX6, IGF2BP1, FAM131B, RND2, SALL1, POU4F1, SNAP25, MARCHF11, SYT11, FABP7,
CACNG7, RFX4, GDF11, PHYHIPL, ATP1B2, IRX1, VSTM2L, PCDH8, DCC, SYP, ATP1A3, ZIC4, RAX, GRIK3, INPP5F, ASTN1, ELAVL4, BCAM, MAGED2, KLHL41, ACTL6B, SLC17A6, MAP2, CADM4, MGAT5B,
MAGED1, CRYGFP, TRAPPC13P1, SDK2, UNCX, IGLON5, SORCS3, CRB2, RGS8, HES5, CIMAP3, CCDC8, RGMA, SHISA7, WNT7A, KCNA1, CCDC140, GAP43, PTPRZ1, ECEL1, MEIS3, PAX3, CERS1, SMO, GDF3,
CNIH2, SLC32A1, RP11-216N14.5, GLDC, EFS, PLD3, NEUROG2, SLC6A5, TAC3, MAPK8IP2, BRSK1, FREM2, TLCD3B, NEUROG3, BCL9, MEGF10, TEKT2, RP3-403A15.5, NES, TMSB15A, POU3F3, TPPP3, KCNC1, CCDC160, KCNN1,
HIC2, ARID3B, CASTOR3P, OBSL1, MAGED4, C14orf132, TAFA5, ZIC1, CENPVL1, RP11-141O19.1, CRYGC, TTC9, ATCAY, CRY1, SALL3, LRRC4B, PNMA2, AC104131.1, MYT1, PAX7, NRIP3, DCAF12L1, CALCA, GPR173, FIMP1,
SLC7A3, CCNB1IP1, CNTFR, MSANTD3-TMEFF1, SCG3, INSM2, COL4A6, TMEM132B, SEZ6L2, CD276, TDRP, PPFIA4, LRRC4, FAM219A, RP11-671M22.4, ZCCHC12, ZNF423, RNASE9, ZMYM3, B4GALNT4, PDZD4, NREP, ZFTA, TMEM9, LLGL1
